# presumptive mesangium of capillary loop renal corpuscle

Organism: Mus musculus
Source: Alliance of Genome Resources curated wild-type expression
Aspect: anatomical structure

Genes expressed here (29):
- Actc1 (actin, alpha, cardiac muscle 1): (TS26, RNA in situ)
- Akr1b7 (aldo-keto reductase family 1, member B7): (TS26, RNA in situ) PMID:16498405
- Ano1 (anoctamin 1, calcium activated chloride channel): (TS23, RNA in situ)
- Baz2a (bromodomain adjacent to zinc finger domain, 2A): (TS23, RNA in situ)
- Col5a2 (collagen, type V, alpha 2): (TS23, RNA in situ)
- Cspg4 (chondroitin sulfate proteoglycan 4): (TS26, immunohistochemistry) PMID:16498405
- Csrp1 (cysteine and glycine-rich protein 1): (TS23, RNA in situ)
- Des (desmin): (TS26, immunohistochemistry) PMID:16498405
- Dkk2 (dickkopf WNT signaling pathway inhibitor 2): (TS26, RNA in situ)
- Dusp6 (dual specificity phosphatase 6): (TS23, RNA in situ)
- Egr1 (early growth response 1): (TS23, RNA in situ)
- Emilin1 (elastin microfibril interfacer 1): (TS23, RNA in situ)
- Fhl2 (four and a half LIM domains 2): (TS23, RNA in situ)
- Heyl (hairy/enhancer-of-split related with YRPW motif-like): (TS23, RNA in situ)
- Hopx (HOP homeobox): (TS23, RNA in situ)
- Id3 (inhibitor of DNA binding 3): (TS23, RNA in situ)
- Igfbp5 (insulin-like growth factor binding protein 5): (TS26, RNA in situ) PMID:16498405
- Lgals1 (lectin, galactose binding, soluble 1): (TS23, RNA in situ)
- Lmo7 (LIM domain only 7): (TS26, RNA in situ) PMID:16498405
- Pdgfrb (platelet derived growth factor receptor, beta polypeptide): (TS26, immunohistochemistry) PMID:16498405
- Ptn (pleiotrophin): (TS23, RNA in situ)
- Ren1 (renin 1 structural): (TS26, RNA in situ) PMID:16498405
- Rgs5 (regulator of G-protein signaling 5): (TS23, RNA in situ)
- Sema5a (sema domain, seven thrombospondin repeats (type 1 and type 1-like), transmembrane domain (TM) and short cytoplasmic domain, (semaphorin) 5A): (TS23, RNA in situ)
- Sfrp2 (secreted frizzled-related protein 2): (TS26, RNA in situ) PMID:16498405
- Slc12a2 (solute carrier family 12, member 2): (TS26, RNA in situ)
- Slco2a1 (solute carrier organic anion transporter family, member 2a1): (TS23, RNA in situ)
- Tgfb1i1 (transforming growth factor beta 1 induced transcript 1): (TS23, RNA in situ)
- Tpm2 (tropomyosin 2, beta): (TS23, RNA in situ)

Identifier: EMAPA:27778
Parent terms: part of capillary loop renal corpuscle; part of renal interstitium
